regulation of proton transport (GO:0010155)
Mus musculus, miEAA, GO Annotations indirect mature

microRNAs (4):
mmu-let-7a-5p mmu-miR-27a-3p mmu-miR-125a-5p mmu-let-7e-5p
